# cellular response to trichostatin A (GO:0035984)

Organism: Homo sapiens
Source: miEAA, GO Annotations indirect mature

microRNAs (19):
- hsa-let-7b-5p
- hsa-let-7c-5p
- hsa-miR-135b-5p
- hsa-miR-21-5p
- hsa-miR-214-3p
- hsa-miR-223-3p
- hsa-miR-23a-3p
- hsa-miR-26b-5p
- hsa-miR-4668-5p
- hsa-miR-499a-3p
- hsa-miR-548ae-3p
- hsa-miR-548ah-3p
- hsa-miR-548aj-3p
- hsa-miR-548am-3p
- hsa-miR-548aq-3p
- hsa-miR-548j-3p
- hsa-miR-548x-3p
- hsa-miR-7844-5p
- hsa-miR-92a-3p
